arginine catabolic process (GO:0006527)
Mus musculus, miEAA, GO Annotations indirect mature

microRNAs (9):
- mmu-miR-758-3p
- mmu-miR-146a-5p
- mmu-miR-450b-5p
- mmu-miR-324-3p
- mmu-miR-9-5p
- mmu-miR-7b-5p
- mmu-miR-129-5p
- mmu-miR-298-5p
- mmu-miR-190a-5p
